FEM1A
Homo sapiens, miEAA, NPInter mature

microRNAs (24):
- hsa-miR-124-3p
- hsa-miR-1267
- hsa-miR-1289
- hsa-miR-17-3p
- hsa-miR-21-3p
- hsa-miR-216a-3p
- hsa-miR-302a-3p
- hsa-miR-3065-3p
- hsa-miR-31-3p
- hsa-miR-3198
- hsa-miR-34b-3p
- hsa-miR-4269
- hsa-miR-4309
- hsa-miR-4327
- hsa-miR-449c-3p
- hsa-miR-495-3p
- hsa-miR-504-5p
- hsa-miR-506-3p
- hsa-miR-545-3p
- hsa-miR-589-3p
- hsa-miR-593-3p
- hsa-miR-635
- hsa-miR-760
- hsa-miR-93-3p
